Organism: Homo sapiens
Source: GTRD 20.06 (part 3 of 6)
Method: at least one ChIP-seq meta-cluster of the factor in the promoter, -1000 to +100 bp from the transcription start site

Bound genes, continued:
ENSG00000255136, ENSG00000255139, ENSG00000255144, ENSG00000255145, ENSG00000255182, ENSG00000255193, ENSG00000255198, ENSG00000255234, ENSG00000255236, ENSG00000255254, ENSG00000255292, ENSG00000255432, ENSG00000255439, ENSG00000255507, ENSG00000255508, ENSG00000255513, ENSG00000255517, ENSG00000255533, ENSG00000255552, ENSG00000255568, ENSG00000255606, ENSG00000255663, ENSG00000255679, ENSG00000255730, ENSG00000255790,
ENSG00000255823, ENSG00000255835, ENSG00000255872, ENSG00000255921, ENSG00000255966, ENSG00000255968, ENSG00000256007, ENSG00000256028, ENSG00000256030, ENSG00000256073, ENSG00000256100, ENSG00000256128, ENSG00000256164, ENSG00000256206, ENSG00000256276, ENSG00000256377, ENSG00000256407, ENSG00000256448, ENSG00000256464, ENSG00000256500, ENSG00000256514, ENSG00000256540, ENSG00000256591, ENSG00000256594, ENSG00000256632,
ENSG00000256646, ENSG00000256742, ENSG00000256825, ENSG00000256861, ENSG00000256948, ENSG00000256950, ENSG00000256966, ENSG00000257052, ENSG00000257065, ENSG00000257126, ENSG00000257129, ENSG00000257135, ENSG00000257155, ENSG00000257221, ENSG00000257252, ENSG00000257303, ENSG00000257327, ENSG00000257379, ENSG00000257433, ENSG00000257488, ENSG00000257489, ENSG00000257512, ENSG00000257622, ENSG00000257718, ENSG00000257767,
ENSG00000257800, ENSG00000257808, ENSG00000257818, ENSG00000257830, ENSG00000257839, ENSG00000257921, ENSG00000258017, ENSG00000258072, ENSG00000258082, ENSG00000258086, ENSG00000258101, ENSG00000258125, ENSG00000258128, ENSG00000258186, ENSG00000258230, ENSG00000258256, ENSG00000258311, ENSG00000258325, ENSG00000258376, ENSG00000258380, ENSG00000258384, ENSG00000258404, ENSG00000258446, ENSG00000258457, ENSG00000258465,
ENSG00000258529, ENSG00000258539, ENSG00000258568, ENSG00000258595, ENSG00000258633, ENSG00000258653, ENSG00000258655, ENSG00000258665, ENSG00000258674, ENSG00000258677, ENSG00000258689, ENSG00000258704, ENSG00000258728, ENSG00000258777, ENSG00000258790, ENSG00000258876, ENSG00000258881, ENSG00000258924, ENSG00000258957, ENSG00000258982, ENSG00000259003, ENSG00000259053, ENSG00000259054, ENSG00000259060, ENSG00000259066,
ENSG00000259080, ENSG00000259088, ENSG00000259115, ENSG00000259130, ENSG00000259132, ENSG00000259164, ENSG00000259235, ENSG00000259238, ENSG00000259251, ENSG00000259280, ENSG00000259288, ENSG00000259316, ENSG00000259319, ENSG00000259347, ENSG00000259349, ENSG00000259354, ENSG00000259363, ENSG00000259424, ENSG00000259425, ENSG00000259467, ENSG00000259474, ENSG00000259498, ENSG00000259522, ENSG00000259560, ENSG00000259564,
ENSG00000259577, ENSG00000259595, ENSG00000259641, ENSG00000259655, ENSG00000259685, ENSG00000259687, ENSG00000259709, ENSG00000259712, ENSG00000259717, ENSG00000259742, ENSG00000259753, ENSG00000259755, ENSG00000259784, ENSG00000259786, ENSG00000259788, ENSG00000259826, ENSG00000259827, ENSG00000259867, ENSG00000259899, ENSG00000259943, ENSG00000260000, ENSG00000260007, ENSG00000260018, ENSG00000260081, ENSG00000260093,
ENSG00000260101, ENSG00000260148, ENSG00000260156, ENSG00000260170, ENSG00000260173, ENSG00000260186, ENSG00000260209, ENSG00000260213, ENSG00000260219, ENSG00000260249, ENSG00000260281, ENSG00000260285, ENSG00000260338, ENSG00000260342, ENSG00000260352, ENSG00000260404, ENSG00000260430, ENSG00000260475, ENSG00000260479, ENSG00000260493, ENSG00000260498, ENSG00000260519, ENSG00000260526, ENSG00000260537, ENSG00000260565,
ENSG00000260572, ENSG00000260584, ENSG00000260608, ENSG00000260641, ENSG00000260657, ENSG00000260669, ENSG00000260702, ENSG00000260714, ENSG00000260729, ENSG00000260735, ENSG00000260742, ENSG00000260774, ENSG00000260776, ENSG00000260778, ENSG00000260806, ENSG00000260874, ENSG00000260899, ENSG00000260908, ENSG00000260923, ENSG00000260927, ENSG00000260992, ENSG00000261002, ENSG00000261029, ENSG00000261067, ENSG00000261071,
ENSG00000261092, ENSG00000261147, ENSG00000261202, ENSG00000261215, ENSG00000261220, ENSG00000261242, ENSG00000261259, ENSG00000261303, ENSG00000261304, ENSG00000261349, ENSG00000261420, ENSG00000261423, ENSG00000261427, ENSG00000261431, ENSG00000261439, ENSG00000261459, ENSG00000261471, ENSG00000261485, ENSG00000261487, ENSG00000261514, ENSG00000261522, ENSG00000261549, ENSG00000261574, ENSG00000261575, ENSG00000261595,
ENSG00000261717, ENSG00000261832, ENSG00000261884, ENSG00000261886, ENSG00000262001, ENSG00000262074, ENSG00000262099, ENSG00000262302, ENSG00000262304, ENSG00000262481, ENSG00000262587, ENSG00000262633, ENSG00000262651, ENSG00000262660, ENSG00000262691, ENSG00000262728, ENSG00000262879, ENSG00000262950, ENSG00000263020, ENSG00000263063, ENSG00000263212, ENSG00000263237, ENSG00000263293, ENSG00000263307, ENSG00000263370,
ENSG00000263551, ENSG00000263585, ENSG00000263620, ENSG00000263627, ENSG00000263709, ENSG00000263809, ENSG00000263884, ENSG00000263934, ENSG00000263963, ENSG00000264057, ENSG00000264070, ENSG00000264187, ENSG00000264289, ENSG00000264300, ENSG00000264431, ENSG00000264538, ENSG00000264545, ENSG00000264668, ENSG00000264772, ENSG00000264845, ENSG00000264920, ENSG00000264970, ENSG00000265008, ENSG00000265028, ENSG00000265257,
ENSG00000265342, ENSG00000265451, ENSG00000265818, ENSG00000265888, ENSG00000266036, ENSG00000266120, ENSG00000266149, ENSG00000266202, ENSG00000266473, ENSG00000266604, ENSG00000266673, ENSG00000266824, ENSG00000266885, ENSG00000266904, ENSG00000266929, ENSG00000266933, ENSG00000266955, ENSG00000266959, ENSG00000266969, ENSG00000267001, ENSG00000267002, ENSG00000267022, ENSG00000267047, ENSG00000267059, ENSG00000267110,
ENSG00000267120, ENSG00000267121, ENSG00000267140, ENSG00000267144, ENSG00000267173, ENSG00000267174, ENSG00000267179, ENSG00000267188, ENSG00000267228, ENSG00000267261, ENSG00000267265, ENSG00000267268, ENSG00000267278, ENSG00000267280, ENSG00000267282, ENSG00000267299, ENSG00000267314, ENSG00000267319, ENSG00000267321, ENSG00000267322, ENSG00000267334, ENSG00000267335, ENSG00000267340, ENSG00000267385, ENSG00000267395,
ENSG00000267416, ENSG00000267422, ENSG00000267432, ENSG00000267475, ENSG00000267477, ENSG00000267506, ENSG00000267518, ENSG00000267519, ENSG00000267532, ENSG00000267552, ENSG00000267561, ENSG00000267598, ENSG00000267676, ENSG00000267699, ENSG00000267733, ENSG00000267737, ENSG00000267740, ENSG00000267750, ENSG00000267751, ENSG00000267778, ENSG00000267827, ENSG00000267852, ENSG00000267858, ENSG00000267905, ENSG00000267952,
ENSG00000267986, ENSG00000268061, ENSG00000268080, ENSG00000268107, ENSG00000268173, ENSG00000268230, ENSG00000268267, ENSG00000268364, ENSG00000268400, ENSG00000268510, ENSG00000268581, ENSG00000268643, ENSG00000268744, ENSG00000268750, ENSG00000268784, ENSG00000268790, ENSG00000268849, ENSG00000268858, ENSG00000268889, ENSG00000268903, ENSG00000268942, ENSG00000269019, ENSG00000269026, ENSG00000269032, ENSG00000269038,
ENSG00000269054, ENSG00000269139, ENSG00000269242, ENSG00000269303, ENSG00000269307, ENSG00000269388, ENSG00000269403, ENSG00000269476, ENSG00000269516, ENSG00000269533, ENSG00000269580, ENSG00000269590, ENSG00000269622, ENSG00000269646, ENSG00000269749, ENSG00000269859, ENSG00000269921, ENSG00000269961, ENSG00000270024, ENSG00000270090, ENSG00000270136, ENSG00000270149, ENSG00000270177, ENSG00000270249, ENSG00000270299,
ENSG00000270344, ENSG00000270412, ENSG00000270419, ENSG00000270504, ENSG00000270533, ENSG00000270562, ENSG00000270578, ENSG00000270591, ENSG00000270604, ENSG00000270607, ENSG00000270673, ENSG00000270705, ENSG00000270711, ENSG00000270761, ENSG00000270775, ENSG00000270798, ENSG00000270872, ENSG00000270982, ENSG00000271002, ENSG00000271022, ENSG00000271040, ENSG00000271099, ENSG00000271119, ENSG00000271173, ENSG00000271335,
ENSG00000271361, ENSG00000271380, ENSG00000271414, ENSG00000271443, ENSG00000271495, ENSG00000271538, ENSG00000271576, ENSG00000271616, ENSG00000271707, ENSG00000271714, ENSG00000271741, ENSG00000271849, ENSG00000271853, ENSG00000271855, ENSG00000271857, ENSG00000271888, ENSG00000271918, ENSG00000271949, ENSG00000271959, ENSG00000271991, ENSG00000272057, ENSG00000272081, ENSG00000272086, ENSG00000272145, ENSG00000272146,
ENSG00000272162, ENSG00000272172, ENSG00000272192, ENSG00000272205, ENSG00000272259, ENSG00000272269, ENSG00000272273, ENSG00000272410, ENSG00000272459, ENSG00000272523, ENSG00000272524, ENSG00000272525, ENSG00000272556, ENSG00000272562, ENSG00000272617, ENSG00000272645, ENSG00000272647, ENSG00000272657, ENSG00000272662, ENSG00000272663, ENSG00000272677, ENSG00000272679, ENSG00000272692, ENSG00000272693, ENSG00000272721,
ENSG00000272741, ENSG00000272752, ENSG00000272762, ENSG00000272772, ENSG00000272822, ENSG00000272853, ENSG00000272869, ENSG00000272888, ENSG00000272894, ENSG00000272896, ENSG00000272916, ENSG00000272921, ENSG00000272931, ENSG00000272967, ENSG00000272969, ENSG00000272980, ENSG00000272994, ENSG00000273004, ENSG00000273025, ENSG00000273049, ENSG00000273062, ENSG00000273106, ENSG00000273137, ENSG00000273154, ENSG00000273155,
ENSG00000273184, ENSG00000273189, ENSG00000273217, ENSG00000273249, ENSG00000273257, ENSG00000273269, ENSG00000273270, ENSG00000273297, ENSG00000273331, ENSG00000273340, ENSG00000273345, ENSG00000273432, ENSG00000273537, ENSG00000273571, ENSG00000273596, ENSG00000273654, ENSG00000273674, ENSG00000273677, ENSG00000273724, ENSG00000273734, ENSG00000273796, ENSG00000273812, ENSG00000273961, ENSG00000274086, ENSG00000274259,
ENSG00000274265, ENSG00000274269, ENSG00000274322, ENSG00000274381, ENSG00000274430, ENSG00000274500, ENSG00000274605, ENSG00000274760, ENSG00000274775, ENSG00000274798, ENSG00000274874, ENSG00000274922, ENSG00000274934, ENSG00000275121, ENSG00000275198, ENSG00000275294, ENSG00000275359, ENSG00000275372, ENSG00000275386, ENSG00000275406, ENSG00000275515, ENSG00000275589, ENSG00000275613, ENSG00000275630, ENSG00000275645,
ENSG00000275646, ENSG00000275674, ENSG00000275688, ENSG00000275693, ENSG00000275772, ENSG00000275944, ENSG00000276089, ENSG00000276116, ENSG00000276141, ENSG00000276185, ENSG00000276418, ENSG00000276496, ENSG00000276528, ENSG00000276570, ENSG00000276609, ENSG00000276680, ENSG00000276784, ENSG00000276805, ENSG00000276991, ENSG00000277072, ENSG00000277108, ENSG00000277112, ENSG00000277142, ENSG00000277324, ENSG00000277427,
ENSG00000277444, ENSG00000277460, ENSG00000277496, ENSG00000277502, ENSG00000277511, ENSG00000277524, ENSG00000277602, ENSG00000277782, ENSG00000277830, ENSG00000277922, ENSG00000277967, ENSG00000278013, ENSG00000278050, ENSG00000278077, ENSG00000278144, ENSG00000278200, ENSG00000278217, ENSG00000278292, ENSG00000278334, ENSG00000278400, ENSG00000278404, ENSG00000278592, ENSG00000278667, ENSG00000278822, ENSG00000278922,
ENSG00000278928, ENSG00000278952, ENSG00000278953, ENSG00000278954, ENSG00000278962, ENSG00000278982, ENSG00000278993, ENSG00000278997, ENSG00000278999, ENSG00000279005, ENSG00000279066, ENSG00000279069, ENSG00000279086, ENSG00000279119, ENSG00000279126, ENSG00000279140, ENSG00000279161, ENSG00000279164, ENSG00000279198, ENSG00000279227, ENSG00000279253, ENSG00000279257, ENSG00000279259, ENSG00000279283, ENSG00000279306,
ENSG00000279322, ENSG00000279362, ENSG00000279368, ENSG00000279369, ENSG00000279407, ENSG00000279410, ENSG00000279422, ENSG00000279430, ENSG00000279489, ENSG00000279491, ENSG00000279498, ENSG00000279539, ENSG00000279565, ENSG00000279576, ENSG00000279579, ENSG00000279584, ENSG00000279590, ENSG00000279599, ENSG00000279601, ENSG00000279605, ENSG00000279609, ENSG00000279613, ENSG00000279641, ENSG00000279663, ENSG00000279673,
ENSG00000279691, ENSG00000279708, ENSG00000279711, ENSG00000279713, ENSG00000279742, ENSG00000279744, ENSG00000279753, ENSG00000279791, ENSG00000279799, ENSG00000279805, ENSG00000279824, ENSG00000279827, ENSG00000279834, ENSG00000279859, ENSG00000279865, ENSG00000279884, ENSG00000279886, ENSG00000279901, ENSG00000279913, ENSG00000279988, ENSG00000280022, ENSG00000280035, ENSG00000280129, ENSG00000280138, ENSG00000280160,
ENSG00000280161, ENSG00000280186, ENSG00000280187, ENSG00000280194, ENSG00000280233, ENSG00000280247, ENSG00000280265, ENSG00000280277, ENSG00000280303, ENSG00000280310, ENSG00000280320, ENSG00000280331, ENSG00000280347, ENSG00000280351, ENSG00000280367, ENSG00000280403, ENSG00000280417, ENSG00000280426, ENSG00000280440, ENSG00000280537, ENSG00000280571, ENSG00000280607, ENSG00000280671, ENSG00000280734, ENSG00000280852,
ENSG00000280890, ENSG00000280893, ENSG00000280916, ENSG00000280987, ENSG00000281010, ENSG00000281126, ENSG00000281227, ENSG00000281311, ENSG00000281348, ENSG00000281501, ENSG00000281620, ENSG00000281808, ENSG00000281873, ENSG00000281938, ENSG00000282024, ENSG00000282206, ENSG00000282278, ENSG00000282381, ENSG00000282682, ENSG00000282827, ENSG00000282836, ENSG00000282840, ENSG00000282870, ENSG00000282907, ENSG00000282988,
ENSG00000282995, ENSG00000282996, ENSG00000283023, ENSG00000283064, ENSG00000283065, ENSG00000283108, ENSG00000283117, ENSG00000283123, ENSG00000283142, ENSG00000283143, ENSG00000283151, ENSG00000283186, ENSG00000283189, ENSG00000283208, ENSG00000283219, ENSG00000283224, ENSG00000283233, ENSG00000283234, ENSG00000283269, ENSG00000283299, ENSG00000283321, ENSG00000283352, ENSG00000283355, ENSG00000283390, ENSG00000283403,
ENSG00000283411, ENSG00000283467, ENSG00000283485, ENSG00000283515, ENSG00000283528, ENSG00000283549, ENSG00000283563, ENSG00000283577, ENSG00000283580, ENSG00000283590, ENSG00000283619, ENSG00000283620, ENSG00000283635, ENTPD1-AS1, ENTPD2, ENTPD3, ENTPD3-AS1, ENTPD4, ENTPD5, ENTPD6, ENTPD7, ENTPD8, ENTR1, ENTREP3, ENY2,
EOGT, EOLA1, EOLA1-DT, EOLA2, EOLA2-DT, EP300, EP300-AS1, EP400, EP400P1, EPAS1, EPB41, EPB41L1, EPB41L2, EPB41L4A, EPB41L4B, EPB41L5, EPB42, EPC1, EPC1-AS1, EPC2, EPCAM, EPCIP-AS1, EPDR1, EPG5, EPHA1-AS1,
EPHA10, EPHA2, EPHA3, EPHB2, EPHB3, EPHB4, EPHB6, EPHX1, EPHX2, EPIC1, EPM2A, EPM2A-DT, EPM2AIP1, EPN1, EPN2, EPOP, EPOR, EPPK1, EPRS1, EPS15, EPS15-AS1, EPS15L1, EPS8, EPS8L1, EPS8L2,
ERAL1, ERAP1, ERBB2, ERBB3, ERBB4, ERBIN, ERC1, ERC2, ERCC1, ERCC2, ERCC3, ERCC4, ERCC5, ERCC6, ERCC6L2, ERCC6L2-AS1, EREG, ERF, ERFE, ERG28, ERGIC1, ERGIC2, ERGIC3, ERH, ERI1,
ERI2, ERI3, ERICH1, ERICH6, ERICH6-AS1, ERICH6B, ERLEC1, ERLIN1, ERLIN2, ERLN, ERMAP, ERMARD, ERMN, ERMP1, ERN1, ERO1A, ERO1B, ERP29, ERP44, ERRFI1, ERV3-1, ERVE-5, ERVFRD-1, ERVK3-1, ESAM,
ESAM-AS1, ESCO1, ESCO2, ESD, ESF1, ESPL1, ESPN, ESPNL, ESR2, ESRP1, ESRP2, ESRRA, ESS2, ESYT1, ESYT2, ETAA1, ETF1, ETFB, ETFBKMT, ETFDH, ETFRF1, ETHE1, ETNK1, ETNK1-DT, ETNK2,
ETS1, ETS2, ETV1, ETV2, ETV3, ETV4, ETV5, ETV6, EVA1A-AS, EVA1B, EVA1C, EVC, EVI5, EVI5L, EVL, EVX1-AS, EWSAT1, EWSR1, EXD1, EXD2, EXD3, EXO1, EXOC1, EXOC2, EXOC3,
EXOC3L2, EXOC3L4, EXOC4, EXOC5, EXOC6B, EXOC7, EXOC8, EXOG, EXOSC1, EXOSC10, EXOSC2, EXOSC3, EXOSC4, EXOSC5, EXOSC6, EXOSC7, EXOSC8, EXOSC9, EXPH5, EXT1, EXTL2, EXTL3, EXTL3-AS1, EYA2, EYA3,
EZH1, EZH2, EZR, EZR-AS1, F11-AS1, F12, F2R, F2RL3, F3, F8, FA2H, FAABTP, FAAP100, FAAP20, FAAP24, FABP3, FABP5P3, FABP5P5, FADD, FADS1, FADS2, FADS3, FADS6, FAF1, FAF2,
FAH, FAHD1, FAHD2A, FAHD2B, FAIM2, FALEC, FAM107B, FAM110A, FAM110B, FAM111A, FAM111A-DT, FAM114A1, FAM114A2, FAM117A, FAM117B, FAM120A, FAM120AOS, FAM120B, FAM120C, FAM124A, FAM131A, FAM131B, FAM131B-AS2, FAM131C, FAM133B,
FAM133GP, FAM135A, FAM13A, FAM13B, FAM149A, FAM149B1, FAM151B, FAM151B-DT, FAM156A, FAM161A, FAM162A, FAM162B, FAM168A, FAM171A1, FAM171A2, FAM171B, FAM174A, FAM174A-DT, FAM174B, FAM174C, FAM178B, FAM184A, FAM185A, FAM186A, FAM187A,
FAM193A, FAM193B, FAM199X, FAM204A, FAM20B, FAM216A, FAM217B, FAM219A, FAM219B, FAM21EP, FAM220A, FAM221B, FAM222A, FAM222A-AS1, FAM222B, FAM227A, FAM227B, FAM228B, FAM234A, FAM234B, FAM237A, FAM238A, FAM239A, FAM241A, FAM241B,
FAM24B, FAM32A, FAM3A, FAM3C, FAM43A, FAM43B, FAM47E, FAM47E-STBD1, FAM50A, FAM53A, FAM53B, FAM76A, FAM76B, FAM78A, FAM78B, FAM81A, FAM81B, FAM86B1, FAM86B3P, FAM86C1P, FAM86C2P, FAM86DP, FAM86EP, FAM86FP, FAM86GP,
FAM86HP, FAM86JP, FAM86KP, FAM86MP, FAM87B, FAM89A, FAM89B, FAM8A1, FAM90A1, FAM91A1, FAM9B, FAN1, FANCA, FANCB, FANCD2, FANCI, FANCL, FANCM, FANK1, FAR1, FAR2, FAR2P2, FARP1, FARP2, FARS2,
FARSA, FARSB, FAS, FASN, FASTK, FASTKD1, FASTKD3, FASTKD4, FASTKD5, FAT1, FAU, FAUP4, FAXC, FAXDC2, FBF1, FBH1, FBL, FBLL1, FBLN1, FBLN2, FBLN5, FBN3, FBRS, FBRSL1, FBXL12,
FBXL13, FBXL14, FBXL15, FBXL16, FBXL17, FBXL18, FBXL19, FBXL19-AS1, FBXL2, FBXL20, FBXL3, FBXL4, FBXL5, FBXL6, FBXL8, FBXL9P, FBXO11, FBXO15, FBXO16, FBXO17, FBXO2, FBXO21, FBXO22, FBXO24, FBXO27,
FBXO28, FBXO3, FBXO30, FBXO31, FBXO32, FBXO33, FBXO34, FBXO34-AS1, FBXO36, FBXO38, FBXO4, FBXO41, FBXO42, FBXO44, FBXO45, FBXO46, FBXO48, FBXO5, FBXO6, FBXO7, FBXO9, FBXW11, FBXW2, FBXW5, FBXW7,
FBXW8, FBXW9, FCAMR, FCER2, FCF1, FCGR2A, FCGRT, FCHO1, FCHO2, FCHSD1, FCHSD2, FCMR, FCRL4, FCRLB, FCSK, FDFT1, FDPS, FDX1, FDX2, FDXACB1, FDXR, FECH, FEM1A, FEM1B, FEM1C,
FEN1, FER, FERMT1, FERMT2, FERMT3, FERRY3, FES, FEV, FEZ2, FEZF1, FEZF1-AS1, FFAR2, FFAR3, FGD2, FGD3, FGD5-AS1, FGD5P1, FGD6, FGF11, FGF13, FGF18, FGF19, FGF2, FGF5, FGF8,
FGF9, FGFBP3, FGFR1, FGFR1OP2, FGFR2, FGFR3, FGFR3P6, FGFR4, FGFRL1, FGGY, FH, FHAD1, FHIP1A, FHIP1A-DT, FHIP1B, FHIP2A, FHIP2B, FHIT, FHL1, FHL1P1, FHL2, FHL3, FHOD1, FHOD3, FIBCD1,
FIBP, FICD, FIG4, FIGNL1, FIGNL2-DT, FILIP1L, FIP1L1, FIRRE, FIRRM, FIS1, FITM2, FIZ1, FJX1, FKBP10, FKBP14, FKBP15, FKBP1A, FKBP1B, FKBP2, FKBP3, FKBP4, FKBP5, FKBP7, FKBP8, FKBP9,
FKBP9P1, FKBPL, FKRP, FLAD1, FLCN, FLG-AS1, FLII, FLJ13224, FLJ30679, FLJ33534, FLJ38576, FLJ46284, FLNA, FLNB, FLNC, FLNC-AS1, FLOT1, FLOT2, FLT3LG, FLVCR1, FLVCR1-DT, FLVCR2, FLYWCH1, FLYWCH2, FMC1,
FMC1-LUC7L2, FMNL1, FMNL2, FMNL3, FMO4, FMO5, FMR1, FMR1-AS1, FN1, FN3K, FN3KRP, FNBP1, FNBP1L, FNBP4, FNDC1, FNDC10, FNDC11, FNDC3A, FNDC3B, FNDC4, FNDC5, FNIP1, FNIP2, FNTA, FNTB,
FO704657.1, FOCAD, FOCAD-AS1, FOLR1, FOS, FOSB, FOSL1, FOSL2, FOXA1, FOXA2, FOXA3, FOXB1, FOXD1, FOXD3, FOXD3-AS1, FOXG1, FOXH1, FOXJ1, FOXJ2, FOXJ3, FOXK1, FOXK2, FOXL1, FOXL2, FOXL2NB,
FOXM1, FOXN2, FOXN3, FOXN3-AS1, FOXN4, FOXO1, FOXO1B, FOXO3, FOXO4, FOXP1, FOXP2, FOXP4, FOXP4-AS1, FOXRED1, FOXRED2, FP565171.1, FPGS, FPGT, FPGT-TNNI3K, FPR1, FPR2, FRA10AC1, FRAT1, FRAT2, FREM1,
FRG1, FRG1-DT, FRG1BP, FRG1CP, FRG1HP, FRG1JP, FRMD3, FRMD3-AS1, FRMD4A, FRMD4B, FRMD5, FRMD6, FRMD6-AS1, FRMD8, FRMPD1, FRRS1, FRS2, FRS3, FRYL, FRZB, FSAF1, FSCN1, FSD1, FSD1L, FSIP1,
FSIP2, FST, FSTL3, FTCD, FTCDNL1, FTH1, FTL, FTLP16, FTO, FTSJ1, FTSJ3, FTX, FUBP1, FUBP3, FUCA1, FUCA2, FUNDC1, FUNDC2, FUOM, FURIN, FUS, FUT1, FUT4, FUT8, FUZ,
FXN, FXR1, FXR2, FXYD2, FXYD3, FXYD4, FXYD5, FXYD6, FXYD6-AS1, FXYD7, FYB1, FYCO1, FYN, FYRD1, FYTTD1, FZD1, FZD2, FZD3, FZD4, FZD4-DT, FZD5, FZD7, FZD9, FZR1, G0S2,
G2E3, G3BP1, G3BP2, G6PC3, G6PD, GAA, GAB1, GAB2, GAB3, GABARAP, GABARAPL1, GABARAPL2, GABBR1, GABPA, GABPB1, GABPB2, GABRA3, GABRA5, GABRB3, GABRE, GABRQ, GAD1, GADD45A, GADD45B, GADD45G,
GADD45GIP1, GAK, GAL3ST1, GAL3ST4, GALC, GALE, GALK1, GALK2, GALM, GALNS, GALNT1, GALNT10, GALNT11, GALNT12, GALNT16, GALNT18, GALNT2, GALNT4, GALNT5, GALNT6, GALNT7, GALNT7-DT, GALNT8, GALNT9, GALNTL5,
GALT, GAMT, GAN, GANAB, GANC, GAPDH, GAPDHP16, GAPLINC, GAPVD1, GAR1, GAR1-DT, GAREM1, GAREM2, GARIN5A, GARNL3, GARRE1, GARS1, GART, GAS2, GAS2L1, GAS5, GAS6, GAS6-DT, GAS7, GASK1A,
GASK1B-AS1, GATA1, GATA2, GATA3, GATA3-AS1, GATA5, GATA6, GATA6-AS1, GATAD1, GATAD2A, GATAD2B, GATB, GATC, GATD1, GATD1-DT, GATD3, GAU1, GBA1, GBA1LP, GBA2, GBE1, GBGT1, GBP2, GBX1, GBX2,
GBX2-AS1, GCA, GCAT, GCAWKR, GCC1, GCC2, GCC2-AS1, GCDH, GCFC2, GCGR, GCH1, GCHFR, GCK, GCKR, GCLC, GCLM, GCN1, GCNT1, GCNT2P1, GCSAML, GCSH, GDA, GDAP1, GDAP1L1, GDAP2,
GDE1, GDF1, GDF11, GDF15, GDF2, GDF5, GDF9, GDI1, GDI2, GDPD1, GDPD4, GDPD5, GDPGP1, GEM, GEMIN4, GEMIN5, GEMIN6, GEMIN7, GEMIN8, GEN1, GET1, GET3, GET4, GFAP, GFER,
GFI1, GFI1B, GFM1, GFM2, GFOD1, GFOD2, GFOD3P, GFPT1, GFPT2, GFRA2, GFRA3, GFUS, GFY, GGA1, GGA2, GGA3, GGACT, GGCT, GGCX, GGH, GGNBP2, GGPS1, GGT1, GGT7, GH1,
GH2, GHDC, GHET1, GHITM, GHRHR, GID4, GID8, GIGYF2, GIHCG, GIMAP2, GIMAP6, GIN1, GINM1, GINS1, GINS2, GINS3, GINS4, GIPC1, GIPC2, GIPR, GIRGL, GIT1, GIT2, GJA4, GJC2,
GJC3, GK, GK5, GKAP1, GLA, GLB1, GLB1L, GLB1L2, GLCCI1, GLCE, GLE1, GLG1, GLI1, GLI2, GLI3, GLI4, GLIPR1L1, GLIPR1L2, GLIPR2, GLIS2, GLMN, GLOD4, GLOD5, GLRA1, GLRA3,
GLRX, GLRX2, GLRX3, GLS, GLS2, GLT8D1, GLT8D2, GLTC1, GLTP, GLUD1, GLUD1P2, GLUD1P3, GLUD2, GLUL, GLYATL1-AS1, GLYCTK, GLYR1, GM2A, GMCL1, GMDS, GMDS-DT, GMEB1, GMFB, GMFG, GMIP,
GMNN, GMPPA, GMPPB, GMPR, GMPR2, GMPS, GNA11, GNA12, GNA13, GNA15-DT, GNAI1, GNAI2, GNAI3, GNAO1, GNAO1-DT, GNAQ, GNAS, GNAS-AS1, GNAT1, GNAZ, GNB1, GNB1-DT, GNB1L, GNB2, GNB3,
GNB4, GNB5, GNE, GNG10, GNG12-AS1, GNG2, GNG4, GNG5, GNG7, GNGT2, GNL1, GNL2, GNL3, GNL3L, GNPAT, GNPDA1, GNPDA2, GNPNAT1, GNPTAB, GNPTG, GNRHR2, GNS, GOLGA1, GOLGA2, GOLGA3,
GOLGA4-AS1, GOLGA5, GOLGA7, GOLGA7B, GOLGA7B-DT, GOLGA8A, GOLGA8B, GOLGB1, GOLIM4, GOLM2, GOLPH3, GOLPH3L, GOLT1A, GOLT1B, GON4L, GON7, GOPC, GORAB, GORAB-AS1, GORASP1, GORASP2, GOSR1, GOSR2, GOT1, GOT1-DT,
GP1BB, GP6, GPA33, GPAA1, GPAM, GPANK1, GPAT3, GPAT4, GPATCH11, GPATCH2, GPATCH2L, GPATCH4, GPATCH8, GPBP1, GPBP1L1, GPC1, GPC1-AS1, GPC2, GPC3, GPC5, GPC6, GPCPD1, GPD1, GPD1L, GPD2,
GPER1, GPHN, GPHRA, GPHRB, GPI, GPKOW, GPLD1, GPN1, GPN2, GPN3, GPNMB, GPR107, GPR108, GPR132, GPR137, GPR137B, GPR137C, GPR146, GPR153, GPR155, GPR157, GPR158, GPR160, GPR161, GPR162,
GPR17, GPR173, GPR176, GPR176-DT, GPR180, GPR183, GPR19, GPR199P, GPR3, GPR35, GPR37, GPR37L1, GPR39, GPR4, GPR6, GPR63, GPR78, GPR85, GPRC5A, GPRC5B, GPRC5C, GPRC5D-AS1, GPRIN1, GPRIN2, GPRIN3,
GPS1, GPS2, GPSM1, GPSM2, GPSM3, GPT, GPT2, GPX1, GPX4, GPX5, GRAMD1A, GRAMD1B, GRAMD2B, GRAMD4, GRAP2, GRB10, GRB2, GRB7, GRHL1, GRHL2, GRHL2-DT, GRHL3, GRHPR, GRID1, GRID1-AS2,
GRID2IP, GRIFIN, GRIK1, GRIK1-AS3, GRIK4, GRIK5, GRIN1, GRIN2A, GRIN2C, GRIN2D, GRIN3B, GRINA, GRIPAP1, GRK1, GRK2, GRK3, GRK3-AS1, GRK4, GRK5, GRK6, GRM1, GRM2, GRM4, GRM7, GRM8,
GRN, GRPEL1, GRPEL2, GRSF1, GRTP1, GSAP, GSDMA, GSDMD, GSE1, GSEC, GSG1L, GSK3A, GSK3B, GSK3B-DT, GSKIP, GSN, GSN-AS1, GSPT1, GSPT2, GSR, GSS, GSTA2, GSTA4, GSTCD, GSTK1,
GSTM2, GSTM3, GSTM4, GSTO1, GSTP1, GSTZ1, GTF2A1, GTF2A1-AS1, GTF2A2, GTF2B, GTF2E1, GTF2E2, GTF2F1, GTF2H1, GTF2H2C, GTF2H3, GTF2H4, GTF2H5, GTF2I, GTF2IP1, GTF2IP12, GTF2IP4, GTF2IRD1, GTF2IRD1P1, GTF2IRD2,
GTF2IRD2B, GTF3A, GTF3C1, GTF3C2, GTF3C2-AS2, GTF3C3, GTF3C4, GTF3C5, GTF3C6, GTPBP1, GTPBP2, GTPBP3, GTPBP4, GTPBP6, GTPBP8, GTSE1, GTSE1-DT, GTSF1, GUCD1, GUCY1B2, GUF1, GUK1, GULP1, GUSB, GUSBP1,
GUSBP11, GUSBP2, GVQW3, GXYLT1, GXYLT2, GYG1, GYG2, GYPB, GYPC, GYPE, GYS1, GZF1, GZMM, H1-10, H1-2, H1-3, H1-9P, H2AC11, H2AC12, H2AC13, H2AC16, H2AC17, H2AC20, H2AC21, H2AC25,
H2AC4, H2AC7, H2AC8, H2AX, H2AZ1, H2AZ2, H2AZ2-DT, H2BC11, H2BC12, H2BC13, H2BC15, H2BC16P, H2BC17, H2BC18, H2BC21, H2BC4, H2BC5, H2BC6, H2BC7, H2BC8, H2BC9, H3-3A, H3-3B, H3C1, H3C12,
H3C13, H3C7, H3C9P, H3P1, H3P3, H3P32, H4C1, H4C11, H4C12, H4C16, H4C2, H4C3, H4C4, H4C5, H4C8, H6PD, HAAO, HABP4, HACD1, HACD2, HACD3, HACE1, HACL1, HACL2, HADH,
HADHA, HADHB, HADHBP1, HAGH, HAGHL, HAND2, HAND2-AS1, HAPLN4, HAPSTR1, HAPSTR2, HAR1B, HARBI1, HARS1, HARS2, HAS3, HASPIN, HAT1, HAUS1, HAUS2, HAUS3, HAUS5, HAUS5-DT, HAUS6, HAUS7, HAUS8,
HAVCR2, HAX1, HBD, HBE1, HBEGF, HBG1, HBG2, HBM, HBP1, HBS1L, HBZ, HCCS, HCCS-DT, HCFC1, HCFC1R1, HCFC2, HCG11, HCG18, HCG20, HCG25, HCG27, HCG9, HCK, HCN2, HCN3,
HCP5, HCRTR1, HDAC1, HDAC10, HDAC11, HDAC11-AS1, HDAC2, HDAC3, HDAC4, HDAC4-AS1, HDAC5, HDAC6, HDAC7, HDAC8, HDAC9, HDDC2, HDDC3, HDGF, HDGFL2, HDGFL3, HDHD2, HDHD3, HDHD5, HDHD5-AS1, HDIP1,
HDLBP, HEATR1, HEATR3, HEATR5A, HEATR5A-DT, HEATR5B, HEATR6, HEBP1, HEBP2, HECA, HECTD1, HECTD2, HECTD3, HECTD4, HECW1, HECW2-AS1, HEG1, HEIH, HELB, HELLS, HELQ, HELZ, HELZ2, HEMGN, HEMK1,
HEPH, HERC1, HERC3, HERC4, HERC5, HERPUD1, HERPUD2, HERPUD2-AS1, HES1, HES2, HES4, HES5, HES6, HESX1, HEXA, HEXA-AS1, HEXB, HEXD, HEXIM1, HEXIM2, HEY1, HEY2, HEY2-AS1, HFM1, HGD,
HGFAC, HGH1, HGS, HGSNAT, HHATL, HHATL-AS1, HHEX, HHIP, HHIP-AS1, HHIPL2, HIBADH, HIBCH, HIC1, HIC2, HID1, HIF1A, HIF1A-AS3, HIF1AN, HIF3A, HIGD1A, HIGD2B, HIKESHI, HILPDA, HILPDA-AS1, HINFP,
HINT2, HINT3, HIP1, HIP1R, HIPK1, HIPK1-AS1, HIPK2, HIPK3, HIRA, HIRIP3, HIST1H3B, HIVEP1, HIVEP2, HIVEP3, HJURP, HJV, HK1, HK2, HK2-DT, HLA-DMA, HLA-DRA, HLA-F, HLA-F-AS1, HLCS, HLCS-AS1,
HLF, HLTF, HLTF-AS1, HLX, HLX-AS1, HM13, HM13-AS1, HM13-IT1, HMBOX1, HMBS, HMCES, HMCN1, HMG20A, HMG20B, HMGA1, HMGB1, HMGB1P50, HMGB2, HMGB3, HMGB3P22, HMGCL, HMGCR, HMGCS1, HMGN1, HMGN1P32,
HMGN2, HMGN3, HMGN4, HMGN5, HMGXB3, HMOX1, HMOX2, HMSD, HMX3, HNF1A, HNF4A, HNMT, HNRNPA0, HNRNPA1, HNRNPA2B1, HNRNPA3, HNRNPAB, HNRNPC, HNRNPD, HNRNPDL, HNRNPF, HNRNPH1, HNRNPH3, HNRNPK, HNRNPL,
HNRNPLL, HNRNPM, HNRNPR, HNRNPU, HNRNPUL1, HNRNPUL2, HNRNPUL2-BSCL2, HOATZ, HOMER1, HOMER2, HOMER3, HOMEZ, HOOK1, HOOK2, HOOK3, HOTAIRM1, HOXA-AS3, HOXA1, HOXA10, HOXA10-HOXA9, HOXA11, HOXA11-AS, HOXA13, HOXA4, HOXA9,
HOXB-AS1, HOXB-AS3, HOXB-AS4, HOXB13, HOXB2, HOXB3, HOXB4, HOXB5, HOXB6, HOXB7, HOXB9, HOXC-AS1, HOXC-AS2, HOXC10, HOXC13, HOXC4, HOXC5, HOXC6, HOXC9, HP1BP3, HPCA, HPCAL1, HPCAL4, HPF1, HPGD,
HPN, HPRT1, HPS1, HPS3, HPS4, HPS5, HPS6, HPSE, HPX, HR, HRAS, HRC, HRCT1, HRH1, HRH3, HRK, HROB, HS1BP3, HS2ST1, HS3ST3A1, HS6ST1, HSBP1, HSCB, HSD11B1-AS1, HSD11B1L,
HSD11B2, HSD17B10, HSD17B11, HSD17B12, HSD17B14, HSD17B2, HSD17B4, HSD17B6, HSD3B7, HSD52, HSDL1, HSDL2, HSF1, HSF2, HSF2BP, HSF4, HSP90AA1, HSP90AB1, HSP90B1, HSPA12A, HSPA12B, HSPA13, HSPA14, HSPA1A, HSPA1B

Factor: VEZF1 (vascular endothelial zinc finger 1)
